Organism: Mus musculus
Source: miEAA, miRTarBase mature

microRNAs (1):
mmu-miR-340-5p

microRNA set: L3mbtl3
